glycolate transmembrane transporter activity
Arabidopsis thaliana, Gene Ontology annotations

Enables the transfer of glycolate from one side of a membrane to the other. Glycolate is the smallest alpha-hydroxy acid (AHA).

Identifier: GO:0043879
Synonyms: glycolic acid transmembrane transporter activity; hydroxyacetic acid transmembrane transporter activity
Parent terms: is a monocarboxylic acid transmembrane transporter activity; is a alcohol transmembrane transporter activity
Aspect: molecular function
Evidence codes: IDA direct assay; IMP mutant phenotype

Genes annotated directly (2):
- LrgB (uncharacterized protein): enables, IMP PMID:23382251
- AT4G22840 (Sodium Bile acid symporter family): enables, IDA PMID:28351992; IMP PMID:28351992
